GO term: negative regulation of catalytic activity
Species: Macaca mulatta
Database: Gene Ontology annotations
Description: Any process that stops or reduces the activity of an enzyme.
Identifier: GO:0043086
Synonyms: down regulation of enzyme activity; down-regulation of enzyme activity; down-regulation of metalloenzyme activity; downregulation of enzyme activity; negative regulation of enzyme activity
Parent terms: is a negative regulation of molecular function; is a regulation of catalytic activity
Child terms with annotated genes: negative regulation of kinase activity (5); negative regulation of hydrolase activity (4)
Aspect: biological process
Evidence codes: ISS sequence or structural similarity

Genes annotated directly (1):
- TIMP1 (TIMP metallopeptidase inhibitor 1): involved in, ISS

Further genes annotated to more specific terms (8):
- ADIPOQ (adiponectin, C1Q and collagen domain containing)
- AIDA (axin interactor, dorsalization associated)
- ERRFI1 (ERBB receptor feedback inhibitor 1)
- PPIA (peptidylprolyl isomerase A)
- RCC2 (regulator of chromosome condensation 2)
- SH3BP4 (SH3 domain binding protein 4)
- SPINLW1 (epididymal peptidase inhibitor)
- THY1 (Thy-1 cell surface antigen)
